Leukemia_Yu06_61genes
Homo sapiens, GeneSigDB

Table 3. Partial expression data of miRNA clusters in six leukemia cell lines Northern blot hybridization signals were normalized and then scored using an arbitrary scale from undetectable ( ) to strong (++++) to indicate relative signal intensity in each cell lines.

Tissue: Leukemia
Study organism: Human
Platform: miRNA Array
Source paper: PMID 16934749, Table31

Genes (54):
- MIR106A (microRNA 106a)
- MIR125A (microRNA 125a)
- MIR127 (microRNA 127)
- MIR136 (microRNA 136)
- MIR143 (microRNA 143)
- MIR145 (microRNA 145)
- MIR15A (microRNA 15a)
- MIR15B (microRNA 15b)
- MIR16-1 (microRNA 16-1)
- MIR16-2 (microRNA 16-2)
- MIR17 (microRNA 17)
- MIR181A1 (microRNA 181a-1)
- MIR181B1 (microRNA 181b-1)
- MIR181B2 (microRNA 181b-2)
- MIR181C (microRNA 181c)
- MIR181D (microRNA 181d)
- MIR18A (microRNA 18a)
- MIR191 (microRNA 191)
- MIR19A (microRNA 19a)
- MIR19B1 (microRNA 19b-1)
- MIR19B2 (microRNA 19b-2)
- MIR200A (microRNA 200a)
- MIR200B (microRNA 200b)
- MIR20A (microRNA 20a)
- MIR23A (microRNA 23a)
- MIR24-2 (microRNA 24-2)
- MIR27A (microRNA 27a)
- MIR29A (microRNA 29a)
- MIR29B1 (microRNA 29b-1)
- MIR29B2 (microRNA 29b-2)
- MIR29C (microRNA 29c)
- MIR302A (microRNA 302a)
- MIR302B (microRNA 302b)
- MIR302C (microRNA 302c)
- MIR302D (microRNA 302d)
- MIR34B (microRNA 34b)
- MIR34C (microRNA 34c)
- MIR363 (microRNA 363)
- MIR367 (microRNA 367)
- MIR371A (microRNA 371a)
- MIR372 (microRNA 372)
- MIR373 (microRNA 373)
- MIR425 (microRNA 425)
- MIR429 (microRNA 429)
- MIR92A1 (microRNA 92a-1)
- MIR92A2 (microRNA 92a-2)
- MIR98 (microRNA 98)
- MIR99B (microRNA 99b)
- MIRLET7A1 (microRNA let-7a-1)
- MIRLET7A3 (microRNA let-7a-3)
- MIRLET7B (microRNA let-7b)
- MIRLET7E (microRNA let-7e)
- MIRLET7F1 (microRNA let-7f-1)
- MIRLET7F2 (microRNA let-7f-2)
